GO term: protein C-terminal leucine carboxyl O-methyltransferase activity
Species: Homo sapiens
Database: Gene Ontology annotations
Description: Catalysis of the reaction: S-adenosyl-L-methionine + [protein]-L-leucine = S-adenosyl-L-homocysteine + [protein]-L-leucine methyl ester. This modification occurs only at the oxygen atoms of the free alpha carboxyl group of a leucine residue at the C-terminus of the protein.
Identifier: GO:0018423
Synonyms: protein-leucine O-methyltransferase activity
Parent terms: is a protein C-terminal carboxyl O-methyltransferase activity; is a S-adenosylmethionine-dependent methyltransferase activity
Aspect: molecular function
Evidence codes: EXP inferred from experiment; IBA biological aspect of ancestor; IEA electronic annotation; TAS traceable author statement

Genes annotated directly (1):
- LCMT1 (leucine carboxyl methyltransferase 1): enables, EXP PMID:10600115; EXP PMID:21206058; TAS; IEA; 1 more
